Gene group: Histone deacetylases, class II (HDAC)
Species: Homo sapiens
Database: HGNC gene groups
Identifier: HGNC group 990
Parent terms: subgroup of Histone deacetylase superfamily (HDAC, SIRT)
Child terms with annotated genes: Histone deacetylases, class IIA (HDAC) (4); Histone deacetylases, class IIB (HDAC) (2)

Histone deacetylases, class IIA (HDAC) (4):
- HDAC4 (histone deacetylase 4)
- HDAC5 (histone deacetylase 5)
- HDAC7 (histone deacetylase 7)
- HDAC9 (histone deacetylase 9)

Histone deacetylases, class IIB (HDAC) (2):
HDAC10 HDAC6
